# meso-2,3-Dimercaptosuccinic acid

Organism: Homo sapiens
Source: DSigDB
Evidence: text mining of abstracts

Genes named with it (1):
- AMBP (alpha-1-microglobulin/bikunin precursor): PMID 23753091, 21069568, 21392102, 23469116, 23629615
